# Cardiovascular Abnormalities

Organism: Rattus norvegicus
Source: Rat Genome Database disease ontology annotations
Further genes annotated only to more specific terms: 1083
Evidence codes: ISO sequence orthology

Congenital, inherited, or acquired anomalies of the CARDIOVASCULAR SYSTEM, including the HEART and BLOOD VESSELS.

Genes annotated directly (23):
- Agt (angiotensinogen): ISO from CTD PMID:25807386
- Anks6 (ankyrin repeat and sterile alpha motif domain containing 6): ISO from CTD PMID:23793029
- Ece1 (endothelin converting enzyme 1): ISO PMID:9649553
- Edn1 (endothelin 1): ISO from CTD PMID:20707411
- Ednra (endothelin receptor type A): ISO PMID:9649553
- Eya1 (EYA transcriptional coactivator and phosphatase 1): ISO PMID:21364285
- Fgf8 (fibroblast growth factor 8): ISO from CTD PMID:16720880
- Foxc2 (forkhead box C2): ISO from CTD PMID:9409679
- Gata2 (GATA binding protein 2): ISO from CTD PMID:20707411
- Gata6 (GATA binding protein 6): ISO from ClinVar PMID:24385578
- Gpx1 (glutathione peroxidase 1): ISO PMID:16844917
- Map2k1 (mitogen activated protein kinase kinase 1): susceptibility, ISO PMID:16439621
- Map3k7 (mitogen activated protein kinase kinase kinase 7): ISO from ClinVar
- Mefv (MEFV innate immunity regulator, pyrin): ISO from ClinVar PMID:10090880
- Nos2 (nitric oxide synthase 2): ISO from CTD PMID:19587355
- Pik3ca (phosphatidylinositol-4,5-bisphosphate 3-kinase, catalytic subunit alpha): ISO from ClinVar PMID:15016963
- Puf60 (poly-U binding splicing factor 60): ISO from ClinVar PMID:27804958
- Srf (serum response factor): ISO PMID:15569937
- Stra6 (signaling receptor and transporter of retinol STRA6): ISO from CTD PMID:18316031
- Tbx1 (T-box transcription factor 1): ISO PMID:21364285
- Tek (TEK receptor tyrosine kinase): ISO from ClinVar PMID:19079259
- Zic3 (Zic family zinc finger 3): ISO PMID:9354794
- Zswim6 (zinc finger, SWIM-type containing 6): ISO from ClinVar PMID:25105228

Identifier: DOID:9002682
Synonyms: Cardiovascular Abnormality
Parent terms: is a cardiovascular system disease; is a Congenital Abnormalities
Child terms with annotated genes: immunodeficiency 90 (1); congenital heart disease (1028); Vascular Malformations (143); Atelis syndrome 2 (1)
